# ku80

Organism: Homo sapiens
Source: Harmonizome dataset GeneRIF Biological Term Annotations
Set type: biological term
Association: gene-biological term associations from literature-supported statements describing functions of genes
Measurement: association by literature curation

Genes (21):
ATM, BRCA1, CDKN1A, ERBB2, LIG4, MDM2, NBN, NEK1, NR4A1, ORC2, PARP3, PIK3CG, PRKDC, PTGS2, RNF8, TMSB4X, TP53, UBC, XRCC4, XRCC5, XRCC6
